phosphatidylcholine floppase activity (GO:0090554)
Mus musculus, miEAA, GO Annotations indirect mature

microRNAs (18):
mmu-miR-223-3p, mmu-miR-17-5p, mmu-miR-301b-3p, mmu-miR-340-5p, mmu-miR-142a-5p, mmu-miR-26a-5p, mmu-miR-19b-3p, mmu-miR-33-3p, mmu-miR-24-3p, mmu-miR-33-5p, mmu-miR-1971, mmu-let-7b-5p, mmu-miR-30a-5p, mmu-miR-144-3p, mmu-miR-9-5p, mmu-miR-758-3p, mmu-miR-425-5p, mmu-miR-1981-5p
